parachordal vessel
Danio rerio, FishEnrichr library Phenotype GeneRIF Predicted zscore

Set type: genes predicted for the term from their co-expression with genes already linked to it

Genes (84):
igf2bp1, notch1b, ednraa, cdh5, lrp2a, sox18, gna12a, myh9a, myo1cb, ehd1b, rap1b, frem1b, wls, flt1, cxcl12b, sulf1, heg1, mmp15b, dysf, mcamb, atp1a1a.5, ptch2, jam3b, cnn2, slc12a3,
heatr1, pard6gb, tgfb1b, foxc1a, meis1b, dlc, csrp1a, hoxc9a, cemip2, plod1a, erbb2, vclb, lyve1b, kdr, notch3, dll4, col18a1a, lrp5, slc26a6l1, sfrp2, gfi1b, kdrl, dusp6, ldb2a, lamb1a,
yap1, stab2, ephb4a, egfl7, sox7, slc4a2a, rock2a, sele, spns2, tmem88a, tie1, hnf1ba, fbn3, adgra2, erg, etsrp, hmcn2, flt4, ren, tek, zbtb16a, vegfc, nrarpa, aqp1a.1, amotl2a,
hey2, hoxd4a, ephb4b, hoxb8a, itga2b, macf1a, myh11a, mcc, fli1
